negative regulation of cell adhesion
Sus scrofa, Gene Ontology annotations

Any process that stops, prevents, or reduces the frequency, rate or extent of cell adhesion.

Identifier: GO:0007162
Synonyms: down regulation of cell adhesion; down-regulation of cell adhesion; downregulation of cell adhesion
Parent terms: is a regulation of cell adhesion; is a negative regulation of cellular process
Regulates: negatively regulates cell adhesion
Child terms with annotated genes: negative regulation of cell adhesion involved in substrate-bound cell migration (1); negative regulation of cell-substrate adhesion (34); negative regulation of cell-cell adhesion (96); negative regulation of cell adhesion mediated by integrin (9); negative regulation of cell adhesion involved in sprouting angiogenesis (1)
Aspect: biological process
Evidence codes: IBA biological aspect of ancestor; IEA electronic annotation

Genes annotated directly (6):
- PLXND1 (plexin D1): involved in, IBA
- KNG1 (kininogen 1): involved in, IBA; IEA
- PLXNB1 (plexin B1): involved in, IBA; IEA
- PLXNC1 (plexin C1): involved in, IBA
- PLXNB2 (plexin B2): involved in, IBA
- PLXNB3 (plexin B3): involved in, IBA; IEA

Genes annotated directly: involved in, IEA (17):
- ADAM10 (ADAM metallopeptidase domain 10)
- CDH13 (cadherin 13)
- DSCAM (DS cell adhesion molecule)
- DUSP1 (dual specificity phosphatase 1)
- DUSP22 (dual specificity phosphatase 22)
- EPHA4 (EPH receptor A4)
- EPHB2 (EPH receptor B2)
- ERBB3 (erb-b2 receptor tyrosine kinase 3)
- HRG (histidine rich glycoprotein)
- LPXN (leupaxin)
- MDK (midkine)
- MIA3 (MIA SH3 domain ER export factor 3)
- PDE3B (phosphodiesterase 3B)
- PODXL (podocalyxin like)
- RASA1 (RAS p21 protein activator 1)
- RND1 (Rho family GTPase 1)
- SEMA4D (semaphorin 4D)

Further genes annotated to more specific terms (126):
RAB40C, FYN, PTPRC, LAG3, ME3, LOXL3, ZC3H8, NOTCH1, CD9, CD274, CBL, IFNB1, JAK3, RC3H2, RC3H1, FZD7, WNT1, DMTN, LGALS9, ACER2, THBS1, PAG1, PLA2G5, BMP2, SERPINE1,
ABCA12, ADAM15, PLET1, IL29, IL10, PLA2G2F, ASS1, VTCN1, DAPL1, MELTF, TBX21, SEMA6A, ZBTB7B, VSIG4, TMX1, TIGIT, SEMA3E, CXCL12, VSIR, ADTRP, FOXP3, FOXJ1, CYP1B1, IL2, SPOCK1,
RHOA, RGCC, CDH1, ADAMTS18, ASCL2, PRKAR1A, CCL25, PTPN11, RUNX3, GBP1, ARG2, CDKN2A, ANXA1, CUL5, DLC1, IHH, CCL28, C1QTNF1, WNK1, NEXMIF, CD69, DLG5, HOXA7, DUSP3, KANK1,
RNF7, HAVCR2, ADIPOQ, STAT5A, ARG1, UFL1, ITGB1BP1, VEGFA, SMAD7, BMP6, PTPN22, JAM3, MMP12, TGFB1, TACSTD2, PLA2G2A, GTPBP4, TMEM131L, AP1AR, CTLA4, GLMN, PPM1F, A0A8W4FF84, SCRIB, SH2B3,
AKNA, LOC100152566, PPARA, PDCD1LG2, ALOX12, GDPD2, IRF1, SERPINE2, JAG1, FGL1, PDCD1, EPHA2, NF2, LAX1, PHLDB2, PLA2G2D, APOD, MAD2L2, CBFB, TIPE2, GLI3, GPNMB, HFE, CDSN, LAPTM5,
NOTCH4
